Organism: Arabidopsis thaliana
Source: Gene Ontology annotations
Aspect: molecular function
Evidence codes: IDA direct assay; IEA electronic annotation

Genes annotated directly (4):
- ADNT1: enables, IDA PMID:18923018
- APC1 (Mitochondrial substrate carrier family protein): enables, IDA PMID:26140942; IEA
- APC2: enables, IDA PMID:26140942; IEA
- APC3 (Mitochondrial substrate carrier family protein): enables, IDA PMID:26140942; IEA

GO term: AMP transmembrane transporter activity
Enables the transfer of AMP, adenosine monophosphate, from one side of a membrane to the other.
Identifier: GO:0080122
Synonyms: adenosine monophosphate transmembrane transporter activity
Parent terms: is a adenine nucleotide transmembrane transporter activity; is a purine ribonucleotide transmembrane transporter activity
